Organism: Xenopus laevis
Source: Alliance of Genome Resources disease annotations
Evidence codes: IEA electronic annotation

Associated genes (1):
- dmgdh.L: implicated via orthology, IEA based on DMGDH (Hsa)

Disease: dimethylglycine dehydrogenase deficiency
An amino acid metabolic disorder that is characterized by a fish-like odor, chronic fatigue, and increased level of the muscle form of creatine kinase in serum and that has material basis in homozygous mutation in the DMGDH gene on chromosome 5q14.
Identifier: DOID:0081446
Synonyms: DMG dehydrogenase deficiency; DMGDHD; DMGDH Deficiency; DMGDH-RELATED CONDITION
Parent terms: is a autosomal recessive disease; is a amino acid metabolic disorder
